Organism: Mus musculus
Source: Alliance of Genome Resources curated wild-type expression
Aspect: anatomical structure

Genes expressed here (2):
- Prc1 (protein regulator of cytokinesis 1): (TS26, RNA in situ) PMID:10727870
- Pttg1 (pituitary tumor-transforming gene 1): (TS26, RNA in situ) PMID:10727870

Structure: temporal lobe ventricular layer
Identifier: EMAPA:18799
Parent terms: is a telencephalon ventricular layer; part of temporal lobe
